sphingolipid metabolic process (GO:0006665)
Caenorhabditis elegans, WormEnrichr library GO Biological Process 2018

Set type: genes annotated to a Gene Ontology biological process

Genes (23):
- elo-8 (Elongation of very long chain fatty acids protein;Very-long-chain 3-oxoacyl-CoA synthase)
- C14H10.3 (Pyridoxal-dependent decarboxylase domain-containing protein 1)
- elo-7 (Elongation of very long chain fatty acids protein)
- sms-1 (Phosphatidylcholine:ceramide cholinephosphotransferase 1)
- T27F6.6 (Putative neutral sphingomyelinase)
- sms-3 (Putative phosphatidylcholine:ceramide cholinephosphotransferase 3;Sphingomyelin synthase-like domain-containing protein)
- R10E4.9 (Very-long-chain (3R)-3-hydroxyacyl-CoA dehydratase)
- sms-2 (Phosphatidylcholine:ceramide cholinephosphotransferase 2)
- elo-2 (Long chain fatty acid elongase 2)
- elo-6 (Long chain fatty acid elongase 6)
- elo-5 (Long chain fatty acid elongase 5)
- spl-3 (sphinganine-1-phosphate aldolase)
- hpo-8 (Very-long-chain (3R)-3-hydroxyacyl-CoA dehydratase hpo-8)
- F53B1.2 (Sphingomyelin synthase-related 1)
- arv-1 (Protein ARV)
- elo-1 (Long chain fatty acid elongase 1)
- elo-3 (Putative fatty acid elongase 3)
- elo-9 (Elongation of very long chain fatty acids protein)
- spl-1 (Sphingosine-1-phosphate lyase)
- sms-5 (Sphingomyelin synthase-related 2)
- elo-4 (Putative fatty acid elongase 4)
- spl-2 (sphinganine-1-phosphate aldolase)
- Y37E11AM.3 (3-dehydrosphinganine reductase;3-ketodihydrosphingosine reductase)
